Organism: Homo sapiens
Source: Gene Ontology annotations
Aspect: biological process
Evidence codes: IBA biological aspect of ancestor; IC inferred by curator; IDA direct assay; IEA electronic annotation; IMP mutant phenotype; IPI physical interaction; ISS sequence or structural similarity; TAS traceable author statement

Genes annotated directly (60):
- AKT1 (AKT serine/threonine kinase 1): involved in, IDA (has input RAC1) PMID:23512198
- BBS7 (Bardet-Biedl syndrome 7): acts upstream of or within, IPI with RNF2 PMID:22302990
- CBFA2T3 (CBFA2/RUNX1 partner transcriptional co-repressor 3): involved in, IMP PMID:25974097
- CEBPA (CCAAT enhancer binding protein alpha): involved in, TAS (has input CDK2; part of negative regulation of cyclin-dependent protein serine/threonine kinase activity; has input CDK4; part of negative regulation of cyclin-dependent protein serine/threonine kinase activity) PMID:14685163
- CLU (clusterin): involved in, IMP PMID:20068069; IBA
- COP1 (COP1 E3 ubiquitin ligase): involved in, IMP PMID:19805145
- CSNK1A1 (casein kinase 1 alpha 1): involved in, IMP (has input CTNNB1; part of negative regulation of canonical Wnt signaling pathway) PMID:11955436; IDA PMID:19364825
- CSNK1D (casein kinase 1 delta): involved in, ISS; IBA
- CSNK1E (casein kinase 1 epsilon): involved in, ISS; IBA; IEA
- DAB2 (DAB adaptor protein 2): involved in, IMP PMID:12805222
- DDRGK1 (DDRGK domain containing 1): involved in, IMP (has input UniProtKB:Q9UGJ6; part of cellular response to tumor necrosis factor) PMID:23675531
- DET1 (DET1 partner of COP1 E3 ubiquitin ligase): involved in, IPI with COP1 (has input JUN) PMID:14739464; IBA
- DNAJB2 (DnaJ heat shock protein family (Hsp40) member B2): involved in, IDA PMID:15936278; TAS PMID:28031292
- DVL1 (dishevelled segment polarity protein 1): involved in, IMP (has input NKD2) PMID:20177058
- ELOB (elongin B): involved in, ISS
- GABARAP (GABA type A receptor-associated protein): involved in, IMP PMID:25684205
- GSK3A (glycogen synthase kinase 3 alpha): involved in, IMP (has input RICTOR) PMID:25897075; IBA; IEA
- GSK3B (glycogen synthase kinase 3 beta): involved in, IC (has input CTNNB1) PMID:11955436; IDA PMID:19364825; IDA PMID:22660580; IMP (has input RICTOR) PMID:25897075; 2 more
- HAMP (hepcidin antimicrobial peptide): involved in, IDA PMID:37277838
- HECTD1 (HECT domain E3 ubiquitin protein ligase 1): involved in, ISS
- Homo sapiens (human) novel transcript, sense intronic to HMGA2: involved in, IMP (part of negative regulation of ferroptosis) PMID:39307047
- HSPA1A (heat shock protein family A (Hsp70) member 1A): involved in, IDA PMID:24613385; IBA
- HSPBP1 (HSPA (Hsp70) binding protein 1): involved in, IDA PMID:16831871
- KEAP1 (kelch like ECH associated protein 1): involved in, TAS (has input NFE2L2) PMID:17015834
- KLHL40 (kelch like family member 40): involved in, ISS
- LRRK2 (leucine rich repeat kinase 2): involved in, ISS; IEA
- MDM2 (MDM2 proto-oncogene): involved in, IDA PMID:11278372; IMP PMID:39307047
- NKD2 (NKD inhibitor of Wnt signaling pathway 2): involved in, IMP (has input DVL1) PMID:20177058
- NOP53 (NOP53 ribosome biogenesis factor): involved in, IMP PMID:25818168; IMP PMID:27323397; IEA
- NUB1 (negative regulator of ubiquitin like proteins 1): involved in, IMP PMID:16707496
- PABIR1 (PP2A Aalpha (PPP2R1A) and B55A (PPP2R2A) interacting phosphatase regulator 1): involved in, IMP PMID:27588481; IBA
- PAQR3 (progestin and adipoQ receptor family member 3): involved in, ISS; IEA
- PIAS1 (protein inhibitor of activated STAT 1): involved in, ISS; IEA
- PLK1 (polo like kinase 1): involved in, IMP PMID:19473992
- PLK3 (polo like kinase 3): involved in, IDA (part of cellular response to hypoxia) PMID:20889502
- PRICKLE1 (prickle planar cell polarity protein 1): involved in, IDA PMID:17030191
- PRKN (parkin RBR E3 ubiquitin protein ligase): involved in, TAS (has input CTNNB1; part of regulation of canonical Wnt signaling pathway) PMID:24115276; IEA
- PSMD10 (proteasome 26S subunit, non-ATPase 10): involved in, TAS PMID:10613832; IDA PMID:16023600
- RACK1 (receptor for activated C kinase 1): involved in, IDA PMID:19785988
- RAD23A (RAD23 nucleotide excision repair protein A): involved in, IMP PMID:26296656
- RBX1 (ring-box 1): involved in, IPI with DET1 (has input JUN) PMID:14739464
- RCHY1 (ring finger and CHY zinc finger domain containing 1): involved in, IDA PMID:19483087
- RFPL1 (ret finger protein like 1): involved in, IMP (has input CCNB1; has input CDK1) PMID:20725088
- SH3RF2 (SH3 domain containing ring finger 2): involved in, IMP PMID:22128169; IEA
- SIRT1 (sirtuin 1): involved in, IMP (has input UniProtKB:F1S6Q9; occurs in aortic endothelial cell) PMID:20203304; IEA
- SIRT2 (sirtuin 2): involved in, IMP PMID:24681946; ISS; IEA
- SIRT6 (sirtuin 6): involved in, IMP PMID:27457971
- SMAD7 (SMAD family member 7): involved in, TAS (has input TGFBR1) PMID:11278251
- SOCS5 (suppressor of cytokine signaling 5): involved in, IMP PMID:15590694; IEA
- STUB1 (STIP1 homology and U-box containing protein 1): involved in, IDA PMID:11146632
- SUMO1 (small ubiquitin like modifier 1): involved in, IDA PMID:18408734
- SUMO2 (small ubiquitin like modifier 2): involved in, IDA PMID:18408734
- TAF1 (TATA-box binding protein associated factor 1): involved in, IDA PMID:15053879
- TF (transferrin): involved in, IDA PMID:37277838
- TRIB1 (tribbles pseudokinase 1): involved in, IBA; IEA; ISS PMID:20410507
- TRIB2 (tribbles pseudokinase 2): involved in, IBA; IEA; ISS PMID:20410507
- USP5 (ubiquitin specific peptidase 5): involved in, IMP PMID:19098288
- VCP (valosin containing protein): involved in, IDA PMID:9452483
- ZER1 (zyg-11 related cell cycle regulator): involved in, IMP PMID:31273098
- ZYG11B (zyg-11 family member B, cell cycle regulator): involved in, IMP PMID:31273098

Genes annotated directly: involved in, IBA (8):
- AXIN1 (axin 1)
- AXIN2 (axin 2)
- DDA1 (DET1 and DDB1 associated 1)
- HSPA1B (heat shock protein family A (Hsp70) member 1B)
- PABIR2 (PABIR family member 2)
- PABIR3 (PABIR family member 3)
- RNF180 (ring finger protein 180)
- TRIB3 (tribbles pseudokinase 3)

Genes annotated directly: involved in, IEA (4):
- FBXW8 (F-box and WD repeat domain containing 8)
- MAPK9 (mitogen-activated protein kinase 9)
- PSEN1 (presenilin 1)
- SOCS4 (suppressor of cytokine signaling 4)

Shown not to apply (1):
- BAG2 (BAG cochaperone 2): involved in, ISS PMID:19228967

Complexes and other annotated entities (1):
- Amyloid-beta protein 42 complex: involved in, IDA (has input EPHB2; occurs in neuron) PMID:21113149

Further genes annotated to more specific terms (6):
MTOR, FZR1, SET, CDC20B, CCDC6, CDC20

GO term: positive regulation of proteasomal ubiquitin-dependent protein catabolic process
Any process that activates or increases the frequency, rate or extent of the breakdown of a protein or peptide by hydrolysis of its peptide bonds, initiated by the covalent attachment of ubiquitin, and mediated by the proteasome.
Identifier: GO:0032436
Synonyms: up regulation of proteasomal ubiquitin-dependent protein catabolic process; up-regulation of proteasomal ubiquitin-dependent protein catabolic process; upregulation of proteasomal ubiquitin-dependent protein catabolic process
Parent terms: is a regulation of proteasomal ubiquitin-dependent protein catabolic process; is a positive regulation of proteasomal protein catabolic process; is a positive regulation of ubiquitin-dependent protein catabolic process
Regulates: positively regulates proteasome-mediated ubiquitin-dependent protein catabolic process
Child terms with annotated genes: positive regulation of SCF-dependent proteasomal ubiquitin-dependent catabolic process (3); positive regulation of anaphase-promoting complex-dependent catabolic process (4)
